Organism: Mus musculus
Source: Gene Ontology annotations
Aspect: molecular function
Evidence codes: IEA electronic annotation; ISO sequence orthology; ISS sequence or structural similarity

Genes annotated directly (2):
- Impa1 (inositol (myo)-1(or 4)-monophosphatase 1): enables, ISS; ISO
- Pdxk (pyridoxal (pyridoxine, vitamin B6) kinase): enables, IEA; ISO

GO term: lithium ion binding
Binding to a lithium ion (Li+).
Identifier: GO:0031403
Synonyms: Li+ ion binding
Parent terms: is a alkali metal ion binding
